Organism: Homo sapiens
Source: Enrichr library lncHUB lncRNA Co-Expression
Set type: genes whose expression correlates most with the named gene across public RNA-seq samples
Resource: https://amp.pharm.mssm.edu/lnchub/

Genes (100):
- ACSBG2 (acyl-CoA synthetase bubblegum family member 2)
- ACTL7A (actin like 7A)
- ACTL7B (actin like 7B)
- ACTL9 (actin like 9)
- ACTRT2 (actin related protein T2)
- ADAD1 (adenosine deaminase domain containing 1)
- ADAM30 (ADAM metallopeptidase domain 30)
- AKAP4 (A-kinase anchoring protein 4)
- AMELY (amelogenin Y-linked)
- ANKRD7 (ankyrin repeat domain 7)
- BOD1L2 (biorientation of chromosomes in cell division 1 like 2)
- BPIFA3 (BPI fold containing family A member 3)
- C10orf120 (chromosome 10 open reading frame 120)
- C10orf53 (chromosome 10 open reading frame 53)
- C10orf62 (chromosome 10 open reading frame 62)
- C16orf78 (chromosome 16 open reading frame 78)
- C16orf82 (chromosome 16 open reading frame 82)
- C1orf185 (chromosome 1 open reading frame 185)
- C20orf173 (chromosome 20 open reading frame 173)
- CAPZA3 (capping actin protein of muscle Z-line subunit alpha 3)
- CATSPERZ (catsper channel auxiliary subunit zeta)
- CCDC42 (coiled-coil domain containing 42)
- CCDC54 (coiled-coil domain containing 54)
- CCDC70 (coiled-coil domain containing 70)
- CCT8L2 (chaperonin containing TCP1 subunit 8 like 2)
- CETN1 (centrin 1)
- CIMIP4 (ciliary microtubule inner protein 4)
- CMTM2 (CKLF like MARVEL transmembrane domain containing 2)
- CYLC1 (cylicin 1)
- CYLC2 (cylicin 2)
- DKKL1 (dickkopf like acrosomal protein 1)
- DNAJB8 (DnaJ heat shock protein family (Hsp40) member B8)
- EPPIN (epididymal peptidase inhibitor)
- EPPIN-WFDC6 (EPPIN-WFDC6 readthrough)
- FAM24A (family with sequence similarity 24 member A)
- FAM47B (family with sequence similarity 47 member B)
- FSCB (fibrous sheath CABYR binding protein)
- GARIN3 (golgi associated RAB2 interactor family member 3)
- GK2 (glycerol kinase 2)
- GNB3 (G protein subunit beta 3)
- GRP (gastrin releasing peptide)
- H1-7 (H1.7 linker histone)
- HMGB4 (high mobility group box 4)
- HTR2C (5-hydroxytryptamine receptor 2C)
- IQCF2 (IQ motif containing F2)
- IQCF3 (IQ motif containing F3)
- IRGC (immunity related GTPase cinema)
- KCTD12 (potassium channel tetramerization domain containing 12)
- KIF2B (kinesin family member 2B)
- LELP1 (late cornified envelope like proline rich 1)
- LMX1A (LIM homeobox transcription factor 1 alpha)
- MEX3D (mex-3 RNA binding family member D)
- ODF1 (outer dense fiber of sperm tails 1)
- OOSP2 (oocyte secreted protein 2)
- P3R3URF (PIK3R3 upstream open reading frame)
- PAPOLB (poly(A) polymerase beta)
- PDHA2 (pyruvate dehydrogenase E1 subunit alpha 2)
- PGK2 (phosphoglycerate kinase 2)
- PHF7 (PHD finger protein 7)
- POM121L12 (POM121 transmembrane nucleoporin like 12)
- PPP3R2 (protein phosphatase 3 regulatory subunit B, beta)
- PRKACG (protein kinase cAMP-activated catalytic subunit gamma)
- PRM1 (protamine 1)
- PRM2 (protamine 2)
- PRM3 (protamine 3)
- PRR30 (proline rich 30)
- RD3 (RD3 regulator of GUCY2D)
- RNF151 (ring finger protein 151)
- SAXO1 (stabilizer of axonemal microtubules 1)
- SCP2D1 (SCP2 sterol binding domain containing 1)
- SEPTIN12 (septin 12)
- SHCBP1L (SHC binding and spindle associated 1 like)
- SLC13A4 (solute carrier family 13 member 4)
- SMCP (sperm mitochondria associated cysteine rich protein)
- SPACA7 (sperm acrosome associated 7)
- SPATA16 (spermatogenesis associated 16)
- SPATA19 (spermatogenesis associated 19)
- SPATA3 (spermatogenesis associated 3)
- SPATA31F1 (SPATA31 subfamily F member 1)
- SPEM1 (spermatid maturation 1)
- SPEM2 (SPEM family member 2)
- SPPL2C (signal peptide peptidase like 2C)
- SSMEM1 (serine rich single-pass membrane protein 1)
- SUN5 (Sad1 and UNC84 domain containing 5)
- TEX38 (testis expressed 38)
- TEX44 (testis expressed 44)
- TEX51 (testis expressed 51)
- TEX53 (testis expressed 53)
- TKTL2 (transketolase like 2)
- TMCO2 (transmembrane and coiled-coil domains 2)
- TMCO5A (transmembrane and coiled-coil domains 5A)
- TMEM31 (transmembrane protein 31)
- TNP2 (transition protein 2)
- TPD52L3 (TPD52 like 3)
- TSACC (TSSK6 activating cochaperone)
- TSSK1B (testis specific serine kinase 1B)
- TXNDC2 (thioredoxin domain containing 2)
- UBQLN3 (ubiquilin 3)
- ZNRF4 (zinc and ring finger 4)
- ZPBP (zona pellucida binding protein)

Gene set: LMX1A-AS1
